Prolonged Pregnancy
Homo sapiens, Rat Genome Database disease ontology annotations

A term used to describe pregnancies that exceed the upper limit of a normal gestational period. In humans, a prolonged pregnancy is defined as one that extends beyond 42 weeks (294 days) after the first day of the last menstrual period (MENSTRUATION), or birth with gestational age of 41 weeks or more.

Identifier: DOID:9002082
Synonyms: post term pregnancy; post-term pregnancy; postterm pregnancy; Prolonged Pregnancies
Parent terms: is a Pregnancy Complications
Evidence codes: IAGP association of genotype and phenotype

Genes annotated directly (1):
- ERF (ETS2 repressor factor): IAGP from ClinVar PMID:25741868
